# speech-language disorder-1

Organism: Rattus norvegicus
Source: Alliance of Genome Resources disease annotations
Evidence codes: IEA electronic annotation

A speech disorder characterized by severe orofacial dyspraxia resulting in largely incomprehensible speech that has material basis in heterozygous mutation in FOXP2 on 7q31.1.

Associated genes (1):
- Foxp2 (forkhead box P2): implicated via orthology, IEA based on FOXP2 (Hsa)

Identifier: DOID:0111275
Synonyms: childhood apraxia of speech; developmental apraxia of speech; FOXP2-RELATED CONDITION; SPCH1; speech and language disorder with orofacial dyspraxia; speech-language disorder type 1
Parent terms: is a autosomal dominant disease; is a apraxia; is a Language Development Disorders; is a speech disorder
